# ABplaapapppp

Organism: Caenorhabditis elegans
Source: WormBase anatomy annotations

embryonic cell

Genes expressed here (4):
- egl-18 (Putative transcription factor egl-18): WBPaper00004833
- elt-6 (Transcription factor elt-6): WBPaper00004833
- hcp-3 (Histone H3-like centromeric protein hcp-3): uncertain, WBPaper00005281
- ten-1 (EGF-like domain-containing protein;Teneurin-1;Tox-GHH domain-containing protein): WBPaper00025239

Identifier: WBbt:0006159
Parent terms: is a apoptotic cell; is a embryonic cell
